ZFP2 (ZFP2 zinc finger protein)
Homo sapiens, ChEA3 tissue library, fibroblast

Content: genes co-expressed with the factor in samples of this tissue

Co-expressed genes (300):
FAUP2, AADACL4, RP11-219G17.6, RP11-846F4.11, TSEN2P1, TP53TG3, RIBC1, CTC-224D3.1, TOX4P1, RP11-510I6.3, RP11-373N22.4, ELOCP30, RP11-129B9.1, ENO1P4, GSTM2P1, PSAT1P2, SPDEF, SPDYE14, RP11-184B22.2, CNOT6LP1, AC005154.8, BMP3, RPL7P24, RP11-192M23.1, AC017035.2,
KRT18P35, GLRXP1, RP11-326I11.1, RP11-166O4.4, RP11-212P7.1, RP11-812I20.2, RP1-261G23.4, AF241726.2, SDR9C7, RP11-57K17.1, AGGF1P9, RP11-511P7.4, PRAMEF29P, OR11G2, DDX39AP1, IGHV3-79, CDY15P, OR2U1P, TRBV5-7, IGHVIII-26-1, AC005794.1, RP11-928F19.3, CTD-2593A12.2, RP11-134L4.2, RP11-169D4.3,
AC073091.2, IGHV3-63, TRIM51DP, GJA8, RARRES2P6, OR52K1, IGHVIII-76-1, RP11-632K21.6, RPS28P8, RP11-43A1.1, RP11-588F10.1, OR4B2P, NMNAT1P1, RP11-169K19.1, RP11-20E23.1, SOX5P1, ZNF847P, RP11-308N19.5, VN1R74P, DPPA5P1, RP11-204E4.4, RP1-73A14.2, RP11-211N8.6, HMGB3P16, RP11-520H14.1,
RP11-529P9.1, RP11-436P7.1, AC007322.1, NOS2P1, RP11-179H18.8, OR52P1, RP11-136I13.2, RP11-269M20.2, OR1E3, RP11-536C10.17, ZDHHC20P2, LEUTX, RP11-68D16.1, RP11-40H19.1, RP1-139D8.6, GAPDHP16, OR5H6, RAB28P4, CD1A, PRY2, PRY, OR13D1, NCSTNP1, IFNA14, RP11-312A15.3,
ANKRD62P1, RP6-159A1.2, AC005033.6, FXYD6P2, MTCO1P54, RP11-336N8.1, PRAMEF32P, RPSAP22, NLRP9P1, RP11-652G5.1, RP11-80F22.16, RP11-428I12.1, SRIP3, RP11-643N23.1, AC144838.3, PGAM1P13, TMEM202, CTBP2P3, RP11-75N20.2, RP11-10F11.2, GIMAP3P, CSF2RBP1, AC092162.2, GCNT1P4, WFDC9,
MTND5P4, RP1-69B13.2, OR5AP2, C1DP5, OR11J5P, RP11-547L9.1, TBC1D3P3, CTD-2117L12.3, NTF6B, RPL23AP56, MRPS18CP4, RP11-80F22.8, TMEM225, SLC47A1P1, FFAR3, TAAR7P, PRYP6, CYP2C44, HMHB1, CTD-2537L20.1, OR4K6P, VN1R7P, H3P41, RP11-183E9.2, RP5-874C20.6,
RP11-383B24.3, PRELID3BP1, COX6CP4, RP11-676F20.2, IRX6, OR2J1, RBMY1A3P, VENTXP3, RP11-96C23.12, USP9YP19, RP11-51I5.1, RP11-101E19.7, VN1R8P, C3orf85, RP13-492C18.2, RP11-348M3.6, DEFB107B, IGKV1OR1-1, VN2R10P, CXADRP2, RP11-109G23.1, RP11-382A18.3, CTC-457E21.10, COX6B1P6, TMEM207,
E2F4P1, RP11-463J7.3, OOSP1, RP11-701B6.1, CTD-2144E22.11, RP11-191A15.1, CTD-2183H9.3, FAM25EP, PSMC1P6, LYZL4, FAM197Y6, IGHVII-74-1, TRIM64DP, FAM218BP, KRTAP3-4P, IGHV3-33-2, DYTN, RNASE12, CIMIP7, PSMB11, PDE6H, PRMT5P1, B3GALNT2P1, RP11-170L3.4, RBP3,
ATP5MGP5, FTH1P25, HMGB3P27, RP11-166N6.3, XXBAC-BPGBPG34I8.1, RP11-148O7.2, OR7E111P, RP11-553L6.3, RP11-690I21.3, PEBP1P3, HMGN1P11, PPP3R2, ATP5MGP7, HIGD1AP12, PCDHA14, RNASEH1P2, RP11-114H7.2, RP11-38J22.2, RP11-296C13.1, RP11-123M21.2, RP5-964H19.4, RP4-576H24.2, CTD-2593A12.3, PTPN20CP, ANKRD20A2P,
VN1R70P, HSF5, CTD-2535P7.2, DDX18P5, MUC22, RPS6P7, CT476828.11, CT476828.22, PHB1P1, CTD-2089O24.2, RP11-517B11.6, OR51B2, SALL4P7, CYCTP, CTD-3105H18.5, GYG1P3, RP11-460B17.1, SSX14P, RP11-696N14.3, SPMIP7, SIGLEC17P, ATP5MC1P7, RP11-280K24.6, LILRP2, RP11-347C12.8,
LELP1, RP11-44I10.5, FRG2JP, CTD-2535P7.1, RP11-536C10.22, FAM90A28P, WFDC10A, RP11-528A10.1, KRTAP25-1, MTND1P27, DEFB108B, TRIM49D1, OR5M14P, AMMECR1LP1, KRT36, IGKV2-29, DEFB107A, OR4A11P, RP11-1006G14.3, AMY1A, PYDC1, FDPSP5, LLPAC-136A2.1, AC087499.7, OR8K1,
KLF3P1, RP11-600G3.1, HNRNPRP2, RP11-841C19.4, RP11-643N23.2, IGHV3-30-2, OR5BP1P, RSL24D1P3, NPPA, ASS1P10, HPX, RP11-223J15.2, AC010141.8, IGKV2D-19, RP11-231E6.3, RP11-288C17.1, RP11-219H23.1, RP4-717M23.2, TKTL1, TERF1P3, LL0XNC01-220B11.1, SCGB1A1, MED15P7, ACTP1, COXFA4P2
